phosphatidylinositol phosphate binding
Bos taurus, Gene Ontology annotations

Binding to phosphatidylinositol phosphate.

Identifier: GO:1901981
Parent terms: is a phospholipid binding
Child terms with annotated genes: phosphatidylinositol-4,5-bisphosphate binding (44); phosphatidylinositol-3,4,5-trisphosphate binding (23); phosphatidylinositol-5-phosphate binding (10); phosphatidylinositol-3-phosphate binding (29); phosphatidylinositol-4-phosphate binding (18); phosphatidylinositol-3,5-bisphosphate binding (18)
Aspect: molecular function
Evidence codes: IBA biological aspect of ancestor; IEA electronic annotation; ISS sequence or structural similarity

Genes annotated directly (3):
- NLRP3 (NLR family pyrin domain containing 3): enables, ISS
- RNF34 (ring finger protein 34): enables, IEA; ISS
- SNX11 (sorting nexin 11): enables, IEA; ISS; IBA

Genes annotated directly: enables, IEA (9):
- ARHGAP32 (Rho GTPase activating protein 32)
- DENND1A (DENN domain containing 1A)
- FGD2 (FYVE, RhoGEF and PH domain containing 2)
- PHLDA1 (pleckstrin homology like domain family A member 1)
- PHLDA2 (pleckstrin homology like domain family A member 2)
- PHLDA3 (pleckstrin homology like domain family A member 3)
- PLCD1 (phospholipase C delta 1)
- SNX3 (sorting nexin 3)
- WDR45 (WD repeat domain 45)

Genes annotated directly: enables, IBA (9):
- SNX24 (sorting nexin 24)
- RUBCNL (rubicon like autophagy enhancer)
- DENND1B (DENN domain containing 1B)
- GAP43 (growth associated protein 43)
- SNX10 (sorting nexin 10)
- RCSD1 (RCSD domain containing 1)
- WASHC2C (WASH complex subunit 2C)
- DENND1C (DENN domain containing 1C)
- SNX20 (sorting nexin 20)

Further genes annotated to more specific terms (89):
- ARRB1 (arrestin beta 1)
- RAG2 (recombination activating 2)
- ARAP2 (ArfGAP with RhoGAP domain, ankyrin repeat and PH domain 2)
- ADAP2 (ArfGAP with dual PH domains 2)
- ARAP3 (ArfGAP with RhoGAP domain, ankyrin repeat and PH domain 3)
- SCIN (scinderin)
- IQGAP1 (IQ motif containing GTPase activating protein 1)
- MYO1G (myosin IG)
- PLEK2 (pleckstrin 2)
- PLEKHA3 (pleckstrin homology domain containing A3)
- KCNJ2 (potassium inwardly rectifying channel subfamily J member 2)
- TWF2 (twinfilin actin binding protein 2)
- SAP30L (SAP30 like)
- PIRT (phosphoinositide interacting regulator of transient receptor potential channels)
- SNX21 (sorting nexin family member 21)
- STING1 (stimulator of interferon response cGAMP interactor 1)
- SNX4 (sorting nexin 4)
- KRIT1 (KRIT1 ankyrin repeat containing)
- PLCZ1 (phospholipase C zeta 1)
- ARFIP1 (ADP ribosylation factor interacting protein 1)
- DAPP1 (dual adaptor of phosphotyrosine and 3-phosphoinositides 1)
- AVIL (advillin)
- COMMD1 (copper metabolism domain containing 1)
- VIL1 (villin 1)
- AKT1 (AKT serine/threonine kinase 1)
- ACTN2 (actinin alpha 2)
- GOLPH3 (golgi phosphoprotein 3)
- SNX27 (sorting nexin 27)
- ATG2A (autophagy related 2A)
- OSBP (oxysterol binding protein)
- VILL (villin like)
- CGAS (cyclic GMP-AMP synthase)
- CAPG (capping actin protein, gelsolin like)
- OSBPL2 (oxysterol binding protein like 2)
- SDCBP (syndecan binding protein)
- FUNDC2 (FUN14 domain containing 2)
- FRMPD4 (FERM and PDZ domain containing 4)
- KCNJ1 (potassium inwardly rectifying channel subfamily J member 1)
- CLVS2 (clavesin 2)
- GSDMA (gasdermin A)
- IQGAP2 (IQ motif containing GTPase activating protein 2)
- FZD7 (frizzled class receptor 7)
- PFN2 (profilin 2)
- ALOX15 (arachidonate 15-lipoxygenase)
- VPS36 (vacuolar protein sorting 36 homolog)
- ZFYVE19 (zinc finger FYVE-type containing 19)
- TECPR1 (tectonin beta-propeller repeat containing 1)
- RUFY4 (RUN and FYVE domain containing 4)
- TPCN2 (two pore segment channel 2)
- OGT (O-linked N-acetylglucosamine (GlcNAc) transferase)
- CLVS1 (clavesin 1)
- SNX13 (sorting nexin 13)
- PLEKHA4 (pleckstrin homology domain containing A4)
- ARRB2 (arrestin beta 2)
- GOLPH3L (golgi phosphoprotein 3 like)
- GRAMD2A (GRAM domain containing 2A)
- LANCL2 (LanC like glutathione S-transferase 2)
- WDR45B (WD repeat domain 45B)
- MTSS2 (MTSS I-BAR domain containing 2)
- GSDME (gasdermin E)
- EXOC7 (exocyst complex component 7)
- JPH2 (junctophilin 2)
- AMER1 (APC membrane recruitment protein 1)
- ZFYVE26 (zinc finger FYVE-type containing 26)
- PLEKHA8 (pleckstrin homology domain containing A8)
- MARK1 (microtubule affinity regulating kinase 1)
- KCNJ3 (potassium inwardly rectifying channel subfamily J member 3)
- OSBPL5 (oxysterol binding protein like 5)
- VPS13B (vacuolar protein sorting 13 homolog B)
- GSN (gelsolin)
- ACAP2 (ArfGAP with coiled-coil, ankyrin repeat and PH domains 2)
- ARHGAP9 (Rho GTPase activating protein 9)
- MAPKAP1 (MAPK associated protein 1)
- SNX14 (sorting nexin 14)
- PLA2G4A (phospholipase A2 group IVA)
- GSDMD (gasdermin D)
- WIPI2 (WD repeat domain, phosphoinositide interacting 2)
- MYO10 (myosin X)
- TULP1 (TUB like protein 1)
- SVIL (supervillin)
- KCNQ1 (potassium voltage-gated channel subfamily Q member 1)
- ARAP1 (ArfGAP with RhoGAP domain, ankyrin repeat and PH domain 1)
- DNM2 (dynamin 2)
- PLEKHA5 (pleckstrin homology domain containing A5)
- FCHO2 (FCH and mu domain containing endocytic adaptor 2)
- ZFYVE28 (zinc finger FYVE-type containing 28)
- ZFYVE1 (zinc finger FYVE-type containing 1)
- ARFIP2 (ADP ribosylation factor interacting protein 2)
- RS1 (retinoschisin 1)
